GABRE
Homo sapiens, Harmonizome dataset Pathway Commons Protein-Protein Interactions

gamma-aminobutyric acid (GABA) A receptor, epsilon. The product of this gene belongs to the ligand-gated ionic channel (TC 1.A.9) family. It encodes the gamma-aminobutyric acid (GABA) A receptor which is a multisubunit chloride channel that mediates the fastest inhibitory synaptic transmission in the central nervous system. This gene encodes an epsilon subunit. It is mapped to chromosome Xq28 in a cluster comprised of genes encoding alpha 3, beta 4 and theta subunits of the same receptor. Alternatively spliced transcript variants have been identified, but only one is thought to encode a protein. [provided by RefSeq, Oct 2008] (NCBI Entrez Gene Database, 2564)

Link: http://www.ncbi.nlm.nih.gov/gene/2564
Set type: interacting protein
Association: protein-protein associations from low-throughput or high-throughput protein-protein interaction data
Measurement: association by data aggregation

Genes (1):
- HNF4A (hepatocyte nuclear factor 4 alpha)
